Organism: Homo sapiens
Source: Enrichr library PhenGenI Association 2021
Set type: genes mapped to variants associated with a trait
Resource: https://www.ncbi.nlm.nih.gov/gap/phegeni

Genes (9):
- UGT1A8 (UDP glucuronosyltransferase family 1 member A8)
- UGT1A5 (UDP glucuronosyltransferase family 1 member A5)
- UGT1A9 (UDP glucuronosyltransferase family 1 member A9)
- UGT1A7 (UDP glucuronosyltransferase family 1 member A7)
- UGT1A3 (UDP glucuronosyltransferase family 1 member A3)
- UGT1A10 (UDP glucuronosyltransferase family 1 member A10)
- UGT1A4 (UDP glucuronosyltransferase family 1 member A4)
- UGT1A1 (UDP glucuronosyltransferase family 1 member A1)
- UGT1A6 (UDP glucuronosyltransferase family 1 member A6)

Gene set: DNA
